# NONMMUG015850

Organism: Mus musculus
Source: miEAA, NPInter mature

microRNAs (31):
- mmu-miR-338-3p
- mmu-miR-96-5p
- mmu-miR-291a-3p
- mmu-miR-20a-5p
- mmu-miR-294-3p
- mmu-miR-137-3p
- mmu-miR-361-5p
- mmu-miR-135a-5p
- mmu-miR-295-3p
- mmu-miR-188-5p
- mmu-miR-143-3p
- mmu-miR-302d-3p
- mmu-miR-302b-3p
- mmu-miR-7061-3p
- mmu-miR-302c-3p
- mmu-miR-377-3p
- mmu-miR-182-5p
- mmu-miR-6540-5p
- mmu-miR-342-3p
- mmu-miR-5624-3p
- mmu-miR-106a-5p
- mmu-miR-17-5p
- mmu-miR-362-5p
- mmu-miR-186-5p
- mmu-miR-329-3p
- mmu-miR-99b-5p
- mmu-miR-146a-5p
- mmu-miR-6386
- mmu-miR-183-5p
- mmu-miR-296-5p
- mmu-miR-135b-5p
